cardiocyte differentiation
Homo sapiens, Harmonizome dataset GO Biological Process Annotations 2025

The process in which a relatively unspecialized cell acquires the specialized structural and/or functional features of a cell that will form part of the cardiac organ of an individual. (Gene Ontology, GO_0035051)

Link: http://amigo.geneontology.org/amigo/term/GO:0035051
Set type: biological process
Association: gene-biological process associations from curated gene annotations
Measurement: association by literature curation

Genes (14):
- GATA6 (GATA binding protein 6)
- TGFB2 (transforming growth factor beta 2)
- AKAP13 (A-kinase anchoring protein 13)
- NRG1 (neuregulin 1)
- SIRT6 (sirtuin 6)
- KDM6B (lysine demethylase 6B)
- MYOCD (myocardin)
- EEF1AKMT4-ECE2 (EEF1AKMT4-ECE2 readthrough)
- ASB2 (ankyrin repeat and SOCS box containing 2)
- GREM1 (gremlin 1, DAN family BMP antagonist)
- CBY1 (chibby 1, beta catenin antagonist)
- BMP2 (bone morphogenetic protein 2)
- LOC102724428 (salt inducible kinase 1B (putative))
- MESP1 (mesoderm posterior bHLH transcription factor 1)
